GO term: nuclear chromosome segregation
Species: Aspergillus nidulans FGSC A4
Database: Gene Ontology annotations
Description: The process in which genetic material, in the form of nuclear chromosomes, is organized into specific structures and then physically separated and apportioned to two or more sets. Nuclear chromosome segregation begins with the condensation of chromosomes, includes chromosome separation, and ends when chromosomes have completed movement to the spindle poles.
Identifier: GO:0098813
Parent terms: is a chromosome segregation
Child terms with annotated genes: sister chromatid segregation (48); meiotic chromosome segregation (14); spindle elongation (9); chromosome movement towards spindle pole (3); metaphase chromosome alignment (30)
Aspect: biological process
Evidence codes: IEA electronic annotation

Genes annotated directly (3):
- ANIA_02927 (serine/threonine/tyrosine protein kinase MPS1): involved in, IEA
- ANIA_09467 (protein phosphatase 2A regulatory subunit RTS1): involved in, IEA
- bimB: involved in, IEA

Further genes annotated to more specific terms (60):
ANIA_05899, mipA, ANIA_00960, ANIA_07048, ANIA_01545, ANIA_05873, smc4, ANIA_06554, ANIA_04612, ANIA_11344, ANIA_02128, ANIA_04804, ANIA_05516, benA, ANIA_06600, ANIA_04961, ANIA_02768, ndc80, ANIA_04085, bimC, ANIA_01026, ANIA_00143, plkA, ANIA_09435, hhtA,
spc24, ANIA_07578, ANIA_05403, tvp38, nuf2, AN1361, ANIA_00326, ANIA_00696, cdcA, ANIA_05406, ANIA_08719, ANIA_00162, kipB, ANIA_02686, ANIA_03446, ANIA_00253, ANIA_04265, ANIA_05115, ANIA_03450, ANIA_04867, klpA, tubC, ANIA_03710, ANIA_04996, ANIA_10137,
alpA, ANIA_05221, ANIA_01398, ANIA_03451, ANIA_10225, ANIA_08056, bimG, ANIA_05815, ANIA_03619, stu1
